microRNA set: muscle cell fate commitment
Species: Homo sapiens
Database: miEAA, miRPathDB GO Biological process mature

microRNAs (1):
- hsa-miR-9-5p
